# retinal arterial tortuosity

Organism: Xenopus laevis
Source: Alliance of Genome Resources disease annotations
Evidence codes: IEA electronic annotation

An artery disease characterized by pronounced tortuosity of second- and third-order retinal arteries with normal first-order arteries and venous system that has material basis in heterozygous mutation in the COL4A1 gene on chromosome 13q34.

Associated genes (2):
- col4a1.S (collagen, type IV, alpha 1 S homeolog): implicated via orthology, IEA based on COL4A1 (Hsa)
- col4a1.L (collagen, type IV, alpha 1 L homeolog): implicated via orthology, IEA based on COL4A1 (Hsa)

Identifier: DOID:0111547
Synonyms: RATOR; retinal arteriolar tortuosity; RETINAL HEMORRHAGE WITH VASCULAR TORTUOSITY; tortuosity of retinal arteries
Parent terms: is a autosomal dominant disease; is a artery disease; is a retinal disease; is a Retinal Hemorrhage; is a Vascular Malformations
